Compound: N-(9H-fluoren-2-yl)acetamide
Species: Homo sapiens
Database: Probes & Drugs

Targets (7):
- ADRA2A (adrenoceptor alpha 2A): cellular pActivity 4.89
- CYP1A2 (cytochrome P450 family 1 subfamily A member 2): cellular pActivity 7.8
- HTR2B (5-hydroxytryptamine receptor 2B): cellular pActivity 5.6
- HTR2C (5-hydroxytryptamine receptor 2C): cellular pActivity 5.81
- MAOA (monoamine oxidase A): cellular pActivity 7.23
- SLC6A2 (solute carrier family 6 member 2): cellular pActivity 5.07
- SLC6A4 (solute carrier family 6 member 4): cellular pActivity 5.36
